Staphylococcus Sortase A (Stap-coc srtA)
Therapeutic Target Database, preclinical target

Gene: Stap-coc srtA
Synonyms: Surface protein sorting A
EC number: EC 3.4.22.70
Function: Transpeptidase that anchors surface proteins to the cell wall. Recognizes and modifies its substrate by proteolytic cleavage of a C-terminal sorting signal. Following cleavage, a covalent intermediate is formed via a thioester bond between the sortase and its substrate, which is then transferred and covalently attached to the cell wall. This sortase recognizes a Leu-Pro-x-Thr-Gly (LPXTG) motif, which is cleaved by the sortase between the threonine and glycine residues. Utilizes lipid II as the peptidoglycan substrate for the sorting reaction. Responsible for the display of important virulence factors. Important for interactions with the host and host colonization during infection.

Drugs by highest clinical status
Preclinical: PMID25197057-Compound6e
